Gene list: SLEEP (1/3-DAY PERIODICITY)
Species: Homo sapiens
Database: Enrichr library GWAS Catalog 2025
Set type: genes mapped to variants associated with a trait
Resource: https://www.ebi.ac.uk/gwas

Genes (11):
BRINP3, CCN1, CDH6, CTR9, GRIA1, GSTCD, HIPK3, LEMD1, MGAT5, PXDN, URB2
